Abnormal larynx morphology
Homo sapiens, Human Phenotype Ontology gene annotations

Any anomaly of the structure of the larynx.

Identifier: HP:0025423
Parent terms: is a Abnormality of the larynx
Child terms with annotated genes: Laryngomalacia (100); Laryngeal stenosis (19); Subglottic stenosis (23); Abnormal epiglottis morphology (24); Laryngeal web (4); Abnormal aryepiglottic fold morphology (2); Cartilaginous ossification of larynx (2); Laryngeal hypoplasia (9); Laryngeal atresia (2); Laryngeal cleft (7); Laryngeal cartilage malformation (3); Laryngeal calcification (3); Abnormal vocal cord morphology (9); Laryngeal edema (5); Abnormal cricoid cartilage morphology (1)

Genes with this phenotype in their diseases (1):
- ASAH1 (N-acylsphingosine amidohydrolase 1): Farber disease (ORPHA:333, occasional)

Further genes annotated to more specific terms (171):
LRP12, SNIP1, POLR3A, LMNA, KAT6A, EIF4A3, HAAO, PUF60, DDRGK1, KRT5, PTPN22, INTU, UFD1, KRT14, RTL1, FBN1, SETBP1, PRRX1, HLA-DPA1, AHDC1, COMT, VPS13B, RAI1, SATB2, WRN,
IFT80, IDH1, SEMA3E, HIRA, MIR140, GRIP1, NRCAM, UBE3B, ZBTB7A, RREB1, PLG, BCL11A, DOT1L, TBX3, HSPG2, KANSL1, CREBBP, KDM2B, CILK1, POR, CACNA1C, MYMX, H3-3B, TBX1, DYNC2H1,
DYNC2LI1, FLVCR1, EDN1, MYMK, FLNA, LTBP4, FREM2, CTLA4, C2CD3, SOX9, DYNC2I1, SF3B4, ZIC3, XPNPEP2, SPTBN1, SEC24C, SCARF2, SMAD2, ARSL, AMER1, WDR35, DLK1, UFC1, DYNC2I2, KDM6B,
APC, EFL1, PKDCC, HLA-DPB1, CENPE, PTH1R, NUTM2B-AS1, GIPC1, REL, FGFR2, TM2D3, HOXD13, SMAD4, RILPL1, LAMC2, MAP3K7, PPM1D, NOTCH2NLC, SERPING1, ZNF699, MGP, ADARB1, PRMT7, FRAS1, LAMA3,
LONP1, RAF1, MEIS2, MT-CYB, CTSK, JMJD1C, SLC26A2, AFF4, XPO1, FLNB, TBC1D32, ARVCF, MATR3, ADAMTSL2, FERMT1, FOXE1, TCTN3, LAMB3, NFIX, SYT1, LRP4, ATP6V1E1, POLR1A, PHIP, EPHB4,
NIN, KRAS, HYLS1, KIF22, MID1, SOX4, FGFR3, LTBP3, EXTL3, TMEM63B, ASXL3, HS3ST6, ALPK3, KIF7, PRTN3, GALC, NEK1, HDAC4, MEG3, EP300, COL12A1, KCNMA1, FBXW7, SIAH1, ORC6,
HNRNPR, FGF10, ABCD3, PSAP, CHD7, CAPN15, ROBO1, TONSL, KAT6B, RFX7, GMNN, LBR, DTYMK, PCNT, RALGAPA1, H3-3A, NOTCH3, RPL10, BRF1, GP1BB, GLI3
